NSC92207
Homo sapiens, Probes & Drugs

Targets (19):
- FBXO3 (F-box protein 3): biochemical pActivity 4.7
- ALDH1A1 (aldehyde dehydrogenase 1 family member A1): biochemical pActivity 4.75
- MAPT (microtubule associated protein tau): biochemical pActivity 5.07
- ALDOA (aldolase, fructose-bisphosphate A): biochemical pActivity 4.2
- LMNA (lamin A/C): biochemical pActivity 5.2
- IDO1 (indoleamine 2,3-dioxygenase 1): biochemical pActivity 4.83
- BLM (BLM RecQ like helicase): biochemical pActivity 4.5
- FFP: biochemical pActivity 5.3
- THRB (thyroid hormone receptor beta): biochemical pActivity 4.15
- CASP6 (caspase 6): biochemical pActivity 4.84
- RECQL (RecQ like helicase): biochemical pActivity 4.4
- MEN1 (menin 1): biochemical pActivity 4.57
- TDO2 (tryptophan 2,3-dioxygenase): biochemical pActivity 4.52
- PKM (pyruvate kinase M1/2): biochemical pActivity 4.4
- POLB (DNA polymerase beta): biochemical pActivity 4.05
- KMT2A (lysine methyltransferase 2A): biochemical pActivity 4.57
- TGR: biochemical pActivity 5.5
- L3MBTL1 (L3MBTL histone methyl-lysine binding protein 1): biochemical pActivity 4.9
- RORC (RAR related orphan receptor C): biochemical pActivity 5.7
